Cell type: Cholangiocyte, Bile duct, Cholangiocarcinoma
Species: Homo sapiens
Database: CellMarker 2.0
Cell Ontology: CL:1000488
Papers: PNOC Expressed by B Cells in Cholangiocarcinoma Was Survival Related and LAIR2 Could Be a T Cell Exhaustion Biomarker in Tumor Microenvironment: Characterization of Immune Microenvironment Combining Single-Cell and Bulk Sequencing Technology. Frontiers in immunology 2021 (PMID 33841428)
Tissue: Bile duct
Condition: Cholangiocarcinoma

Marker genes (4):
- CD14 (CD14 molecule): experiment (PMID 33841428)
- CD3D (CD3 delta subunit of T-cell receptor complex): experiment (PMID 33841428)
- FXYD2 (FXYD domain containing ion transport regulator 2): experiment (PMID 33841428)
- KRT19 (keratin 19): experiment (PMID 33841428)
